Relations of Homo sapiens ZNF329 in curated interaction databases, through Pathway Commons

ZNF329 interacts with BIRC3 (BioGRID) [PMID 30948266]; CARD10 (IntAct/BioGRID) [PMID 32296183]; CCDC136 (BioGRID) [PMID 32296183]; CEP70 (IntAct/BioGRID) [PMID 25416956, 31515488, 32296183]; CIB3 (IntAct/BioGRID) [PMID 32296183]; EMD (IntAct/BioGRID) [PMID 32296183]; FANCG (IntAct) [PMID 32296183]; GOLGA6L9 (IntAct/BioGRID) [PMID 32296183]; KATNBL1 (IntAct/BioGRID) [PMID 32296183]; KRT40 (IntAct/BioGRID) [PMID 25416956]; KRTAP10-1 (BioGRID) [PMID 25416956]; KRTAP10-5 (IntAct/BioGRID) [PMID 25416956]; KRTAP10-7 (IntAct/BioGRID) [PMID 25416956]; MEOX2 (IntAct/BioGRID) [PMID 25416956]; MTUS2 (IntAct/BioGRID) [PMID 25416956, 31515488, 32296183]; OPTN (IntAct/BioGRID) [PMID 25416956]; PICK1 (IntAct/BioGRID) [PMID 32296183]; PRKAR1B (IntAct/BioGRID) [PMID 32296183]; RBM11 (IntAct) [PMID 35914814]; RNF4 (BioGRID) [PMID 29180619]; SMAD3 (IntAct/BioGRID/HPRD) [PMID 15231748]; TNK1 (IntAct/BioGRID) [PMID 32296183]; TP53 (BioGRID) [PMID 32807901]; TRIM37 (IntAct/BioGRID) [PMID 25416956]; TRIM41 (IntAct/BioGRID) [PMID 25416956, 31515488].
ZNF329 interacts with TSPYL2 (IntAct/BioGRID) [PMID 32296183]; USP48 (BioGRID) [PMID 36607699]; VIRMA (BioGRID) [PMID 29507755]; YJU2B (IntAct/BioGRID) [PMID 32296183]; ZBTB8A (IntAct/BioGRID) [PMID 32296183]; ZGPAT (IntAct/BioGRID) [PMID 32296183]; ZNF275 (IntAct/BioGRID) [PMID 32296183].